Set: resistance
Species: Homo sapiens
Database: Harmonizome dataset GeneRIF Biological Term Annotations
Set type: biological term
Association: gene-biological term associations from literature-supported statements describing functions of genes
Measurement: association by literature curation

Genes (1702):
AAAS, ABCA1, ABCA3, ABCB1, ABCB11, ABCB4, ABCB5, ABCB6, ABCB8, ABCC1, ABCC10, ABCC11, ABCC2, ABCC3, ABCC4, ABCC5, ABCG2, ABCG5, ABCG8, ABI2, ABL1, ABL2, ABRA, ABRAXAS1, ACD,
ACE, ACE2, ACIN1, ACKR1, ACLY, ACTB, ACTN3, ACTN4, ACVRL1, ADAM10, ADAM15, ADAM17, ADAM22, ADAM9, ADAMTS9, ADCYAP1, ADCYAP1R1, ADGRE5, ADGRG1, ADH1A, ADIPOQ, ADIPOR1, ADIPOR2, ADIRF, ADM,
ADORA1, ADRA2B, ADRB1, ADRB2, ADRB3, AFF1, AFM, AFP, AGAP2, AGER, AGPAT2, AGPS, AGRP, AGT, AGTR1, AGTR2, AGTRAP, AHR, AHSG, AICDA, AIF1, AKR1A1, AKR1C1, AKR1C2, AKR1C3,
AKT1, AKT1S1, AKT2, AKT3, ALB, ALDH1A1, ALDH1A2, ALDH1A3, ALK, ALKBH2, ALMS1, ALOX5, AMY1A, ANGPTL2, ANGPTL4, ANGPTL8, ANKRD55, ANKRD6, ANO1, ANP32CP, ANXA1, ANXA2, ANXA3, ANXA4, ANXA5,
APAF1, APCS, APEX1, APLN, APOA1, APOA2, APOA5, APOB, APOBEC3F, APOBEC3G, APOBEC3H, APOC3, APOD, APOE, APOH, APOL1, APP, APPL1, AQP1, AQP5, AQP9, AR, AREG, ARHGDIA, ARHGDIB,
ARHGEF11, ARID1A, ARID1B, ARRB2, ARTN, ASIC3, ASNS, ASS1, ATAD3A, ATF2, ATF3, ATF4, ATG12, ATM, ATOX1, ATP1A1, ATP1B1, ATP4B, ATP5PB, ATP5PF, ATP6AP2, ATP7A, ATP7B, ATR, ATRX,
AURKA, AURKB, AVP, AXL, AZGP1, B2M, B3GAT1, B4GALT1, B4GALT5, BAALC, BACH2, BAD, BAG1, BAG3, BAG6, BAK1, BAX, BBC3, BCAR1, BCAR3, BCAR4, BCHE, BCL10, BCL2, BCL2A1,
BCL2L1, BCL2L11, BCL2L12, BCL2L13, BCL3, BCR, BDKRB2, BDNF, BECN1, BGLAP, BHLHE41, BID, BIN1, BIRC2, BIRC3, BIRC5, BIRC6, BIRC7, BLM, BLVRA, BMI1, BMP2, BMP4, BMP6, BMP7,
BMX, BNIP3, BRAF, BRCA1, BRCA2, BRIP1, BSCL2, BSG, BTK, C1QBP, C1QTNF5, C3, C4B, C9, CA9, CACNA1A, CACUL1, CACYBP, CALR, CAMP, CANX, CAPN1, CAPN10, CAPN2, CAPN3,
CASP1, CASP3, CASP4, CASP6, CASP7, CASP8, CASP8AP2, CASP9, CASR, CAT, CAV1, CAVIN1, CBL, CBR1, CBR3, CBS, CCDC38, CCL19, CCL2, CCL3, CCL3L1, CCL4, CCL5, CCN1, CCN2,
CCN6, CCNA2, CCND1, CCNE1, CCR2, CCR5, CCR9, CD14, CD163, CD19, CD209, CD24, CD274, CD28, CD34, CD36, CD40, CD40LG, CD44, CD46, CD55, CD59, CD63, CD72, CD74,
CD9, CD96, CDA, CDC27, CDC42, CDC7, CDCP1, CDH1, CDH2, CDK1, CDK12, CDK15, CDK2, CDK2AP1, CDK4, CDK5, CDK6, CDK9, CDKAL1, CDKN1A, CDKN1B, CDKN2A, CDO1, CDX2, CEACAM5,
CEACAM6, CEBPB, CENPW, CES1, CETP, CFH, CFL1, CFLAR, CFTR, CGA, CHEK1, CHEK2, CHI3L1, CHIT1, CHN1, CHN2, CHP1, CHUK, CIAPIN1, CINP, CIP2A, CISH, CKS1B, CLDN1, CLDN18,
CLDN2, CLDN4, CLDN5, CLEC4M, CLEC7A, CLIC4, CLOCK, CLPTM1L, CLU, CNN1, CNR1, CNTFR, COBLL1, COL1A1, COL25A1, COMT, COPS5, CPB2, CPT1A, CPT2, CR1, CRABP2, CRADD, CRBN, CREB1,
CREM, CRH, CRISP3, CRKL, CRP, CRYAB, CSF1R, CSK, CSNK2A1, CSPG4, CST3, CTBP1, CTLA4, CTNNAL1, CTNNB1, CTNNBIP1, CTNND1, CTPS2, CTSD, CTSS, CTTN, CUEDC2, CUL4A, CUL9, CUX1,
CX3CL1, CX3CR1, CXCL10, CXCL12, CXCL13, CXCL14, CXCL5, CXCL8, CXCR2, CXCR3, CXCR4, CYBA, CYLD, CYP1A1, CYP1A2, CYP26A1, CYP2C19, CYP2C8, CYP2C9, CYP2D6, CYP2J2, CYP3A4, CYP3A5, CYP4F2, CYP7A1,
DAXX, DCDC2, DCK, DDB1, DDB2, DDIT3, DDR2, DDX43, DDX5, DDX53, DEFB1, DEFB4A, DEGS1, DES, DEXI, DGAT1, DGAT2, DGUOK, DHFR, DIABLO, DICER1, DIDO1, DIO2, DKK1, DKK4,
DLK1, DLL1, DLX4, DMD, DNAJA3, DNAJC24, DNASE1L3, DNM1L, DNMT1, DNMT3B, DPH1, DPP4, DPYD, DPYSL2, DRD1, DRD2, DRD4, DUOX1, DUOX2, DUSP1, DUSP6, DUT, DYRK2, E2F1, E2F3,
E2F7, EBAG9, EDN1, EDNRA, EDNRB, EEF2K, EFEMP1, EGF, EGFR, EGLN1, EGR1, EHMT2, EIF2A, EIF2B5, EIF2S1, EIF4E, EIF4EBP1, EIF4EBP2, ELANE, ELAVL1, ELK1, ELOVL6, EMILIN1, EMP1, ENHO,
ENPP1, ENPP2, ENPP4, ENTPD1, EPAS1, EPCAM, EPHA2, EPHB4, EPHX1, EPHX2, EPO, EPOR, ERAP1, ERAP2, ERAS, ERBB2, ERBB3, ERCC1, ERCC2, EREG, ERG, ERRFI1, ESR1, ESR2, ESRRA,
ESRRG, ETS1, ETV6, EZH2, EZR, F11, F2, F3, F5, F7, F8, F9, FAAH, FABP1, FABP2, FABP3, FABP4, FAF2, FAIM, FAIM2, FANCI, FAS, FASLG, FASN, FBXO32,
FBXO6, FBXW7, FCGR2A, FCGR3A, FCMR, FDPS, FER, FFAR4, FGA, FGB, FGF1, FGF13, FGF19, FGF2, FGF21, FGF23, FGFR1, FGFR2, FGFR3, FGFR4, FGG, FHIT, FKBP4, FKBP5, FLT1,
FLT3, FLT4, FLVCR1, FN1, FNDC5, FOLR1, FOXA1, FOXD1, FOXM1, FOXO1, FOXO3, FPGS, FREM1, FSHB, FSTL1, FSTL3, FTO, FURIN, FUT2, FYN, FZD1, GABRG2, GADD45A, GAGE7, GAL3ST1,
GAPDH, GAS1, GAS6, GATA1, GC, GCG, GCK, GCKR, GCLM, GCNT1, GDF15, GDF2, GDI1, GDNF, GET3, GET4, GFOD3P, GFPT2, GGNBP2, GGPS1, GGT1, GH1, GHRL, GIP, GJA1,
GLI1, GLI2, GLIS3, GLP1R, GNA15, GNAQ, GNAS, GNB1, GNB2, GNB3, GNLY, GPC3, GPC4, GPER1, GPLD1, GPT, GPT2, GPX1, GPX3, GRB14, GRK2, GRM4, GRN, GSK3A, GSK3B,
GSN, GSTA1, GSTA4, GSTK1, GSTM1, GSTM2, GSTP1, GSTT1, GYS1, H19, H2AX, H6PD, HAMP, HAS1, HAS2, HAS3, HAT1, HAVCR1, HAX1, HBA1, HBEGF, HCAR1, HCAR2, HCAR3, HDAC1,
HDAC2, HDAC7, HDAC9, HES1, HES6, HGF, HIF1A, HIPK2, HIPK3, HK2, HLA-A, HLA-B, HLA-C, HLA-DQB1, HLA-DRB1, HLA-E, HLA-G, HMGA1, HMGB1, HMGCR, HMOX1, HNF4A, HOTAIR, HOXA10, HOXA4,
HOXB13, HOXC10, HOXC6, HP, HPR, HRAS, HSD11B1, HSD11B2, HSD17B4, HSF1, HSP90AA1, HSP90AB1, HSPA1A, HSPA4, HSPA5, HSPA9, HSPB1, HSPB2, HSPD1, HSPG2, HTN3, HTRA1, HUWE1, IAPP, ICAM1,
ICAM3, ID1, ID4, IDE, IDO1, IFI6, IFIH1, IFITM3, IFNA1, IFNAR2, IFNG, IFNGR2, IFNL3, IGF1, IGF1R, IGF2, IGF2BP2, IGF2R, IGFBP1, IGFBP2, IGFBP3, IGFBP4, IGFBP5, IGFBP7, IGHE,
IKBKB, IKBKE, IKZF1, IL10, IL12B, IL13, IL15, IL15RA, IL17A, IL17RB, IL18, IL1A, IL1B, IL1R1, IL1RN, IL22, IL24, IL27, IL2RA, IL34, IL36G, IL38, IL4, IL4R, IL6,
IL6R, IL6ST, IMPDH1, INHA, INS, INSIG2, INSR, IQGAP1, IRF1, IRF3, IRF8, IRF9, IRS1, IRS2, ITGA2, ITGA4, ITGA6, ITGA8, ITGAM, ITGAV, ITGB1, ITGB2, ITGB3, ITLN1, IVL,
JAK1, JAK2, JAK3, JTB, JUN, JUNB, KAT2B, KAT5, KAT7, KCNA5, KCNH1, KCNH2, KCNJ5, KCNK2, KCNK9, KCNMA1, KCNMB4, KDM1A, KDR, KEAP1, KIF11, KIF1C, KIFC3, KIR2DS1, KIR3DL1,
KIR3DS1, KISS1, KISS1R, KIT, KL, KLF2, KLF4, KLF5, KLF6, KLF8, KLF9, KLK1, KLK10, KLK3, KLRC1, KLRD1, KMT2A, KRAS, KRT14, KRT18, KRT19, KRT5, KRT8, L1CAM, LAMA3,
LAMP2, LAMTOR5, LAPTM4B, LBP, LCAT, LCN2, LDHA, LECT2, LEP, LEPQTL1, LEPR, LGALS3, LGALS7, LGR5, LHB, LIAS, LIMS1, LIN28A, LINC00163, LIPE, LITAF, LMNA, LMTK3, LONP1, LPA,
LPAR1, LPIN1, LPL, LRIG1, LRP1, LRP1B, LRRC3B, LTB4R2, LTF, LY86, LYN, LYRM1, LYVE1, MAD1L1, MAD2L1, MADD, MAGEA1, MAGEC1, MAGI2, MAL, MALT1, MAP1LC3A, MAP2K1, MAP2K2, MAP2K3,
MAP2K4, MAP2K6, MAP3K1, MAP3K14, MAP3K5, MAP3K8, MAP4K4, MAPDA, MAPK1, MAPK10, MAPK12, MAPK14, MAPK3, MAPK7, MAPK8, MAPK9, MAPKAPK5, MAPT, MARCKS, MBL2, MC2R, MC3R, MC4R, MCL1, MCTS1,
MDK, MDM2, MED1, MELK, MEN1, MET, MGAT5, MGMT, MICA, MID1, MIEN1, MIF, MIR100, MIR101-1, MIR101-2, MIR106A, MIR106B, MIR122, MIR125B1, MIR125B2, MIR126, MIR1271, MIR130A, MIR130B, MIR134,
MIR137, MIR140, MIR141, MIR145, MIR146A, MIR148A, MIR149, MIR150, MIR152, MIR153-1, MIR17, MIR17HG, MIR181A1, MIR181A2, MIR181B1, MIR182, MIR185, MIR190A, MIR193B, MIR199B, MIR19A, MIR200A, MIR200B, MIR200C, MIR203A,
MIR205, MIR20A, MIR21, MIR214, MIR216A, MIR217, MIR22, MIR221, MIR222, MIR223, MIR224, MIR25, MIR27A, MIR296, MIR29A, MIR302A, MIR31, MIR320A, MIR320C1, MIR326, MIR33A, MIR33B, MIR34A, MIR374A, MIR375,
MIR381, MIR433, MIR451A, MIR452, MIR487A, MIR487B, MIR489, MIR494, MIR495, MIR503, MIR519A1, MIR548B, MIR591, MIR625, MIR633, MIR655, MIR93, MIR95, MIR96, MIR99A, MITF, MKI67, MKNK1, MKNK2, MLH1,
MLLT11, MLXIPL, MME, MMP1, MMP11, MMP2, MMP7, MMP9, MN1, MPO, MRS2, MS4A8, MSH2, MSH6, MSLN, MSN, MST1R, MSTN, MT-ND1, MT1A, MT1E, MT1G, MT1H, MT1X, MT2A,
MT3, MTDH, MTHFR, MTNR1A, MTNR1B, MTOR, MTTP, MUC1, MUC16, MUC4, MUTYH, MVP, MX1, MX2, MYB, MYC, MYD88, MYOC, MYOD1, NACC1, NAIP, NAMPT, NANOG, NAT1, NAT10,
NBN, NCOA2, NCOA3, NCOR1, NCOR2, NDRG1, NDRG2, NDUFAF4, NDUFB6, NEDD8, NEDD9, NEFL, NEK11, NEK2, NEWENTRY, NF1, NFE2L2, NFIB, NFKB1, NFKB2, NFKBIA, NGFR, NHERF1, NKIRAS2, NKX2-1,
NKX2-8, NKX3-1, NLK, NLRP3, NLRP4, NOD1, NOD2, NOG, NOL3, NOP53, NOS2, NOS3, NOTCH1, NOTCH3, NOX1, NOX3, NPC1, NPEPPS, NPM1, NPPB, NPY, NQO1, NR1H3, NR1H4, NR1I2,
NR3C1, NR4A1, NRAS, NRF1, NRG1, NRIP1, NT5C2, NT5E, NTF3, NTN1, NTRK2, NUAK1, NUAK2, NUCB2, NUCLEOLIN, NUP214, OCA2, OCLN, OGG1, OGT, OLFM3, OLFM4, OLR1, ORAI1, ORAI3,
ORC2, OTX2, OXR1, OXTR, P2RY1, P2RY12, P2RY2, P4HB, PA2G4, PAK1, PAK2, PALB2, PARK7, PARL, PARP1, PAWR, PAX2, PAX6, PCK1, PCLAF, PCNT, PCSK1, PCSK9, PDCD1, PDCD4,
PDE3A, PDE4D, PDGFA, PDGFB, PDGFRA, PDGFRB, PDIA2, PDIA3, PDPN, PDZK1IP1, PEA15, PEBP1, PEBP4, PECAM1, PFN1, PGK1, PGP, PGPEP1, PGR, PHB1, PHB2, PHLDA1, PID1, PIGB, PIK3CA,
PIK3CB, PIK3CG, PIK3R1, PIK3R2, PIM1, PIN1, PINK1, PITX2, PKD1, PKLR, PKM, PLA2G2A, PLA2G7, PLAG1, PLAU, PLAUR, PLCG1, PLD1, PLEKHA8, PLIN1, PLK1, PLK4, PLTP, PLXND1, PMAIP1,
PML, PMS2, PNPLA2, PNPLA3, POLB, POLR1H, POMC, PON1, POSTN, POT1, POU2F1, POU5F1, PPARA, PPARD, PPARG, PPARGC1A, PPBP, PPIA, PPM1D, PPM1H, PPP1R1B, PPP1R3A, PPP2CA, PPP2R1A, PPP2R2B,
PRB3, PRCP, PRDM16, PRDX1, PRDX2, PRDX3, PRDX4, PRDX6, PRKAA1, PRKAA2, PRKAB1, PRKACA, PRKAR1A, PRKAR2B, PRKCA, PRKCB, PRKCD, PRKCE, PRKCH, PRKCQ, PRKCZ, PRKDC, PRKX, PRNP, PROC,
PROK1, PROM1, PROS1, PRP4K, PRPF19, PRR13, PRSS3, PSAP, PSIP1, PSMB10, PSMB11, PSMB5, PSMB6, PSMB7, PSMB8, PSMB9, PSMD10, PSMD14, PSMD3, PSMD9, PTEN, PTGER2, PTGER4, PTGES3, PTGS1,
PTGS2, PTH, PTH1R, PTHLH, PTK2, PTK2B, PTPA, PTPN1, PTPN11, PTPN13, PTPN22, PTPRC, PTPRF, PTRH2, PTTG1, PTX3, PYY, RAB6C, RAC1, RACK1, RAD18, RAD21, RAD51, RAD51C, RAD52,
RAD9A, RAD9B, RAF1, RALB, RALBP1, RAP1A, RAP2A, RARA, RARB, RARRES2, RASA1, RASD1, RASSF1, RASSF6, RB1, RBBP8, RBL2, RBM17, RBM38, RBP4, RBX1, RDX, RECQL5, REG4, REL,
RELA, RET, RETN, REV1, REXO2, RGS2, RHBDD3, RHOA, RHOB, RHOC, RICTOR, RIGI, RIPK1, RNASE3, RNASEK, RNASET2, RND3, RNF41, RNH1, ROCK1, ROMO1, ROS1, RPL39L, RPL6, RPN2,
RPS4X, RPS6, RPS6KA1, RPS6KA2, RPS6KA5, RPS6KA6, RPS6KB1, RPS6KB2, RPSA, RPTOR, RRM1, RRM2, RRM2B, RSF1, RTKN, RUNX1, RUNX3, RXRG, RYR1, S100A13, S100A7, S100A8, S100A9, S100P, S1PR2,
SAA1, SALL4, SATB1, SCARB1, SCD, SCG5, SCN1A, SCNN1A, SDC1, SDC2, SELE, SELENOP, SELENOS, SELL, SELPLG, SEMA3E, SEMA3F, SEPTIN11, SEPTIN4, SEPTIN7, SEPTIN9, SERPINA10, SERPINA12, SERPINA5, SERPINA6,
SERPINB3, SERPIND1, SERPINE1, SERPINF1, SERPING1, SET, SFN, SFRP1, SFRP2, SFRP5, SFTPA1, SFTPD, SGMS1, SGO1, SGPP1, SGTA, SH2B1, SH2D3A, SH2D3C, SHBG, SHC1, SHH, SHOC2, SIAH2, SIRT1,
SIRT2, SIRT3, SIRT6, SIRT7, SIX1, SKI, SKIL, SKP2, SLC11A2, SLC16A4, SLC19A1, SLC22A1, SLC22A5, SLC25A27, SLC25A6, SLC27A4, SLC28A1, SLC29A1, SLC2A1, SLC2A2, SLC2A4, SLC31A1, SLC31A2, SLC3A2, SLC40A1,
SLC46A1, SLC4A1, SLC5A3, SLC67A1, SLC6A4, SLC75A1, SLC7A11, SLC7A5, SLC9A1, SLCO1B3, SLPI, SLX4, SMAD2, SMAD4, SMAD7, SMARCA4, SMARCB1, SMARCC1, SMN1, SMO, SMPD1, SMURF1, SNAI1, SNAI2, SNCG,
SOCS1, SOCS3, SOCS7, SOD1, SOD2, SOS2, SOX1, SOX2, SOX6, SP1, SPA17, SPDYA, SPHK1, SPINK1, SPP1, SPRR2A, SPTA1, SQSTM1, SRA1, SRC, SRD5A1, SREBF1, SRF, SRI, SRRT,
SRSF9, SSX2IP, ST6GAL1, STAT1, STAT2, STAT3, STAT5A, STAT5B, STEAP4, STIM1, STIP1, STK11, STK39, STMN1, STS, STUB1, SULF1, SUMO1, SUMO4, SUZ12, SYK, SYMPK, TAB2, TAGLN, TBC1D4,
TBK1, TBL1XR1, TBXA2R, TCF7, TCF7L2, TDP2, TERT, TFAM, TFAP2B, TFF1, TFF3, TFPI, TFR2, TFRC, TGFA, TGFB1, TGFB1I1, TGFB3, TGFBI, TGFBR2, TGM2, TH, THBS1, THEMIS2, THRA,
THRB, THY1, TIGAR, TIMELESS, TIMP1, TIMP3, TIRAP, TKTL1, TLK1, TLK2, TLN1, TLR1, TLR2, TLR3, TLR4, TLR5, TLR7, TLR8, TM4SF5, TMC8, TMEM163, TMEM205, TMEM45A, TMSB4X, TNC,
TNF, TNFAIP3, TNFAIP8, TNFRSF10A, TNFRSF10B, TNFRSF10C, TNFRSF10D, TNFRSF11B, TNFRSF12A, TNFRSF18, TNFRSF19, TNFRSF1A, TNFRSF1B, TNFRSF4, TNFRSF8, TNFSF10, TNFSF11, TNFSF12, TNFSF18, TNK2, TNNI3, TNNT2, TOP1, TOP2A, TOP2B,
TP53, TP53AIP1, TP53BP1, TP53I11, TP63, TP73, TPMT, TPP1, TPT1, TRAF2, TRAP1, TRIB3, TRIM27, TRIM29, TRIM32, TRIM5, TRIM56, TRIM63, TRPC5, TRPC6, TRPV2, TSHR, TTBK2, TTPA, TTR,
TUBB, TUBB1, TUBB2A, TUBB3, TWIST1, TWIST2, TXN, TXNIP, TXNL1, TYK2, TYMP, TYMS, UBE2I, UBE2Q2, UBL4A, UBR5, UCHL5, UCP1, UCP3, UGCG, UIMC1, UMPS, URI1, USP14, USP18,
UTS2, VASP, VCAM1, VCAN, VCL, VDR, VEGFA, VEGFC, VHL, VIP, VIPR2, VKORC1, VTN, VWF, WASF1, WDR5, WFDC2, WFIKKN2, WNT16, WNT2B, WNT5A, WNT6, WRN, WT1, WWOX,
XAF1, XBP1, XIAP, XPA, XPC, XRCC1, XRCC5, YAP1, YBX1, YES1, YPEL4, YRDC, YWHAQ, YWHAZ, YY1, ZAP70, ZBED3, ZBTB16, ZBTB7A, ZEB1, ZEB2, ZFP36, ZNF143, ZNF217, ZNF521,
ZNF689, ZNF93
